DLGAP1-AS1 (DLGAP1 antisense RNA 1)
Homo sapiens, LncTarD

Positively regulated targets (6):
- CDK8 (cyclin dependent kinase 8): Hepatocellular carcinoma, ceRNA(miR-26b-5p), WNT/beta-catenin signaling pathway(+);cell growth(+);cell metastasis(+); PMID 31949128
- LRP6 (LDL receptor related protein 6): Hepatocellular carcinoma, ceRNA(miR-26b-5p), WNT/beta-catenin signaling pathway(+);cell growth(+);cell metastasis(+); PMID 31949128
- MARK4 (microtubule affinity regulating kinase 4): Gastric cancer, ceRNA(miR-515-5p), cell proliferation(+);cell invasion(+);cell migration(+); PMID 34037089
- NFE2L1 (NFE2 like bZIP transcription factor 1): Glioblastoma, ceRNA(miR-515-5p), WNT signaling pathway(+);cell proliferation(+); PMID 34536977
- ROCK1 (Rho associated coiled-coil containing protein kinase 1): Glioblastoma, ceRNA(miR-515-5p), WNT signaling pathway(+);cell proliferation(+); PMID 34536977
- WTAP (WT1 associated protein): Breast cancer, ceRNA(miR-299-3p), chemoresistance(+); PMID 34866525
